Organism: Homo sapiens
Source: Probes & Drugs

Targets (5):
- CFTR (CF transmembrane conductance regulator): biochemical pActivity 4.03
- NQO2 (N-ribosyldihydronicotinamide:quinone dehydrogenase 2): biochemical pActivity 5.77
- GOPC (golgi associated PDZ and coiled-coil motif containing): biochemical pActivity 4.03
- HSP90AA1 (heat shock protein 90 alpha family class A member 1): biochemical pActivity 5.38
- PF3D7_1443900: biochemical pActivity 5.36

Compound: NSC-693571
